Organism: Homo sapiens
Source: LncTarD

Negatively regulated targets (5):
- HEY1 (hes related family bHLH transcription factor with YRPW motif 1): Non-small cell lung cancer, cell proliferation(+);tumorigenesis(+);tumor growth(+);EZH2/STAT4 signaling pathway(+);epithelial to mesenchymal transition(+); PMID 31599420
- HEY2 (hes related family bHLH transcription factor with YRPW motif 2): Non-small cell lung cancer, cell proliferation(+);tumorigenesis(+);tumor growth(+);EZH2/STAT4 signaling pathway(+);epithelial to mesenchymal transition(+); PMID 31599420
- HEYL (hes related family bHLH transcription factor with YRPW motif like): Non-small cell lung cancer, cell proliferation(+);tumorigenesis(+);tumor growth(+);EZH2/STAT4 signaling pathway(+);epithelial to mesenchymal transition(+); PMID 31599420
- miRNA-21: Colorectal cancer, cell migration(+);cell invasion(+); PMID 31571148
- NOTCH1 (notch receptor 1): Non-small cell lung cancer, cell proliferation(+);tumorigenesis(+);tumor growth(+);EZH2/STAT4 signaling pathway(+);epithelial to mesenchymal transition(+); PMID 31599420

Targets, other relation (4):
- PRKAB1 (protein kinase AMP-activated non-catalytic subunit beta 1): Cancer, interact with protein, energy metabolic process(+); PMID 26999735, 30134946
- PRKAG1 (protein kinase AMP-activated non-catalytic subunit gamma 1): Cancer, interact with protein, energy metabolic process(+); PMID 26999735, 30134946
- PRKAA1 (protein kinase AMP-activated catalytic subunit alpha 1): Cancer, interact with protein, energy metabolic process(+); PMID 26999735, 30134946
- PRKAA2 (protein kinase AMP-activated catalytic subunit alpha 2): Cancer, interact with protein, energy metabolic process(+); PMID 26999735, 30134946

Regulator (lncRNA or gene): NBR2 (neighbor of BRCA1 lncRNA 2)
